microRNA set: regulation of blood pressure (GO:0008217)
Species: Mus musculus
Database: miEAA, GO Annotations indirect mature

microRNAs (147):
- mmu-miR-27b-3p
- mmu-miR-3470b
- mmu-miR-3089-5p
- mmu-miR-802-5p
- mmu-miR-691
- mmu-miR-541-5p
- mmu-miR-875-3p
- mmu-miR-3064-5p
- mmu-miR-124-3p
- mmu-let-7b-5p
- mmu-miR-29a-3p
- mmu-miR-495-3p
- mmu-miR-302b-3p
- mmu-miR-378a-3p
- mmu-miR-3470a
- mmu-miR-297c-5p
- mmu-miR-362-3p
- mmu-miR-129-1-3p
- mmu-miR-466p-5p
- mmu-miR-466b-3p
- mmu-miR-1896
- mmu-miR-101a-3p
- mmu-miR-1264-3p
- mmu-miR-717
- mmu-miR-149-5p
- mmu-miR-466h-5p
- mmu-miR-1897-5p
- mmu-miR-3074-2-3p
- mmu-miR-1a-3p
- mmu-miR-3085-3p
- mmu-miR-466e-5p
- mmu-miR-592-5p
- mmu-miR-706
- mmu-miR-511-3p
- mmu-miR-466c-3p
- mmu-miR-466i-3p
- mmu-miR-3110-5p
- mmu-miR-3065-5p
- mmu-miR-466f-3p
- mmu-miR-290a-3p
- mmu-miR-369-3p
- mmu-miR-384-3p
- mmu-miR-5098
- mmu-miR-1195
- mmu-miR-3473b
- mmu-miR-362-5p
- mmu-miR-135b-5p
- mmu-miR-153-3p
- mmu-miR-3087-3p
- mmu-miR-1912-3p
- mmu-miR-302a-3p
- mmu-miR-297a-5p
- mmu-miR-466n-5p
- mmu-miR-339-3p
- mmu-miR-223-3p
- mmu-miR-26a-5p
- mmu-miR-291a-3p
- mmu-miR-34a-3p
- mmu-miR-758-3p
- mmu-miR-466p-3p
- mmu-miR-135a-5p
- mmu-miR-669e-5p
- mmu-miR-1198-5p
- mmu-miR-669m-3p
- mmu-miR-146a-5p
- mmu-miR-3082-5p
- mmu-miR-19b-3p
- mmu-miR-124-5p
- mmu-miR-340-5p
- mmu-miR-466l-5p
- mmu-miR-105
- mmu-miR-466a-5p
- mmu-miR-878-5p
- mmu-miR-1958
- mmu-miR-3064-3p
- mmu-miR-15a-5p
- mmu-miR-3062-5p
- mmu-let-7e-5p
- mmu-miR-431-5p
- mmu-miR-713
- mmu-miR-210-3p
- mmu-miR-1929-5p
- mmu-miR-3074-5p
- mmu-miR-669n
- mmu-let-7i-5p
- mmu-miR-324-3p
- mmu-miR-292a-3p
- mmu-miR-136-5p
- mmu-miR-34b-5p
- mmu-miR-129-5p
- mmu-miR-712-5p
- mmu-miR-669m-5p
- mmu-miR-292a-5p
- mmu-miR-29b-1-5p
- mmu-miR-381-3p
- mmu-miR-129-2-3p
- mmu-miR-294-3p
- mmu-miR-696
- mmu-miR-155-5p
- mmu-miR-5125
- mmu-miR-5116
- mmu-miR-190a-5p
- mmu-miR-26b-5p
- mmu-miR-150-5p
- mmu-miR-375-3p
- mmu-miR-670-5p
- mmu-miR-668-3p
- mmu-miR-302d-3p
- mmu-miR-425-5p
- mmu-miR-297b-5p
- mmu-miR-329-3p
- mmu-miR-181b-5p
- mmu-miR-539-3p
- mmu-miR-466k
- mmu-miR-1187
- mmu-miR-5121
- mmu-miR-467a-5p
- mmu-miR-1933-3p
- mmu-miR-374b-5p
- mmu-miR-466d-5p
- mmu-miR-759
- mmu-miR-29b-3p
- mmu-miR-686
- mmu-miR-3097-3p
- mmu-miR-599
- mmu-miR-24-3p
- mmu-miR-295-3p
- mmu-miR-1194
- mmu-miR-290a-5p
- mmu-miR-466i-5p
- mmu-miR-34a-5p
- mmu-miR-467f
- mmu-miR-466m-5p
- mmu-miR-1192
- mmu-miR-21a-5p
- mmu-miR-301b-3p
- mmu-miR-339-5p
- mmu-miR-181a-5p
- mmu-miR-466f
- mmu-miR-9-5p
- mmu-miR-17-5p
- mmu-miR-5127
- mmu-miR-466j
- mmu-miR-27a-3p
- mmu-miR-677-5p
- mmu-miR-694
- mmu-miR-3967
